Dama dama: curated Gene Ontology annotations
Source: UniProt-GOA
Evidence codes: ISS sequence or structural similarity

BMP receptor binding (molecular function, GO:0070700)
- BMP4 (Bone morphogenetic protein 4): enables, ISS

chemoattractant activity (molecular function, GO:0042056)
- BMP4: enables, ISS

BMP signaling pathway (biological process, GO:0030509)
- BMP4: involved in, ISS

blood vessel endothelial cell proliferation involved in sprouting angiogenesis (biological process, GO:0002043)
- BMP4: involved in, ISS

branching involved in ureteric bud morphogenesis (biological process, GO:0001658)
- BMP4: involved in, ISS

chondrocyte differentiation (biological process, GO:0002062)
- BMP4: involved in, ISS

deltoid tuberosity development (biological process, GO:0035993)
- BMP4: involved in, ISS

endochondral ossification (biological process, GO:0001958)
- BMP4: involved in, ISS

glomerular capillary formation (biological process, GO:0072104)
- BMP4: involved in, ISS

heart induction (biological process, GO:0003129)
- BMP4: involved in, ISS

hematopoietic progenitor cell differentiation (biological process, GO:0002244)
- BMP4: involved in, ISS

intermediate mesodermal cell differentiation (biological process, GO:0048392)
- BMP4: involved in, ISS

kidney development (biological process, GO:0001822)
- BMP4: involved in, ISS

lung vasculature development (biological process, GO:0060426)
- BMP4: involved in, ISS

lymphoid progenitor cell differentiation (biological process, GO:0002320)
- BMP4: involved in, ISS

mesonephros development (biological process, GO:0001823)
- BMP4: involved in, ISS

negative regulation of branching involved in ureteric bud morphogenesis (biological process, GO:0090191)
- BMP4: involved in, ISS

negative regulation of cell cycle (biological process, GO:0045786)
- BMP4: involved in, ISS

negative regulation of cell population proliferation (biological process, GO:0008285)
- BMP4: involved in, ISS

negative regulation of glomerular mesangial cell proliferation (biological process, GO:0072125)
- BMP4: involved in, ISS

negative regulation of glomerulus development (biological process, GO:0090194)
- BMP4: involved in, ISS

negative regulation of immature T cell proliferation in thymus (biological process, GO:0033088)
- BMP4: involved in, ISS

negative regulation of mesenchymal cell proliferation involved in ureter development (biological process, GO:0072200)
- BMP4: involved in, ISS

negative regulation of metanephric S-shaped body morphogenesis (biological process, GO:2000005)
- BMP4: involved in, ISS

negative regulation of metanephric comma-shaped body morphogenesis (biological process, GO:2000007)
- BMP4: involved in, ISS

negative regulation of mitotic nuclear division (biological process, GO:0045839)
- BMP4: involved in, ISS

negative regulation of thymocyte apoptotic process (biological process, GO:0070244)
- BMP4: involved in, ISS

nephric duct formation (biological process, GO:0072179)
- BMP4: involved in, ISS

odontogenesis (biological process, GO:0042476)
- BMP4: involved in, ISS

osteoblast differentiation (biological process, GO:0001649)
- BMP4: involved in, ISS

positive regulation of BMP signaling pathway (biological process, GO:0030513)
- BMP4: involved in, ISS

positive regulation of DNA-templated transcription (biological process, GO:0045893)
- BMP4: involved in, ISS

positive regulation of SMAD protein signal transduction (biological process, GO:0060391)
- BMP4: involved in, ISS

positive regulation of bone mineralization (biological process, GO:0030501)
- BMP4: involved in, ISS

positive regulation of branching involved in lung morphogenesis (biological process, GO:0061047)
- BMP4: involved in, ISS

positive regulation of cardiac muscle fiber development (biological process, GO:0055020)
- BMP4: involved in, ISS

positive regulation of cell population proliferation (biological process, GO:0008284)
- BMP4: involved in, ISS

positive regulation of collagen biosynthetic process (biological process, GO:0032967)
- BMP4: involved in, ISS

positive regulation of epidermal cell differentiation (biological process, GO:0045606)
- BMP4: involved in, ISS

positive regulation of epithelial cell proliferation (biological process, GO:0050679)
- BMP4: involved in, ISS

positive regulation of odontoblast differentiation (biological process, GO:1901331)
- BMP2 (Bone morphogenetic protein 2): involved in, ISS
- BMP4: involved in, ISS

positive regulation of osteoblast differentiation (biological process, GO:0045669)
- BMP4: involved in, ISS

positive regulation of protein localization to nucleus (biological process, GO:1900182)
- BMP4: acts upstream of positive effect, ISS

regulation of cell fate commitment (biological process, GO:0010453)
- BMP4: involved in, ISS

secondary heart field specification (biological process, GO:0003139)
- BMP4: involved in, ISS

smooth muscle tissue development (biological process, GO:0048745)
- BMP4: involved in, ISS

tendon cell differentiation (biological process, GO:0035990)
- BMP4: involved in, ISS

type B pancreatic cell development (biological process, GO:0003323)
- BMP4: involved in, ISS

extracellular region (cellular component, GO:0005576)
- BMP2: located in, ISS
- C0HJD2 (Serum albumin): located in, ISS

mitochondrial inner membrane (cellular component, GO:0005743)
- MT-CYB (Cytochrome b): located in, ISS

plasma membrane (cellular component, GO:0005886)
- MC1R (Melanocyte-stimulating hormone receptor): located in, ISS
